# response to mitotic cell cycle spindle assembly checkpoint signaling

Organism: Saccharomyces cerevisiae S288C
Source: Gene Ontology annotations
Aspect: biological process
Evidence codes: IEA electronic annotation

A process that occurs in response to signals generated as a result of mitotic cell cycle spindle assembly checkpoint signaling.

Genes annotated directly (1):
- IPL1 (aurora kinase): involved in, IEA

Further genes annotated to more specific terms (3):
MAD1, MLP1, MLP2

Identifier: GO:0072479
Synonyms: mitotic cell cycle spindle assembly checkpoint effector process; response to signal involved in mitotic cell cycle spindle assembly checkpoint
Parent terms: is a response to mitotic spindle checkpoint signaling; is a response to spindle assembly checkpoint signaling
Child terms with annotated genes: negative regulation of protein import into nucleus during spindle assembly checkpoint (4)
